# delta7-sterol 5(6)-desaturase activity

Organism: Homo sapiens
Source: Gene Ontology annotations
Aspect: molecular function
Evidence codes: EXP inferred from experiment; IBA biological aspect of ancestor; IDA direct assay; IEA electronic annotation

Catalysis of the reaction: a Delta(7)-sterol + 2 Fe(II)-[cytochrome b5] + O2 + 2 H+ = a Delta(5),Delta(7)-sterol + 2 Fe(III)-[cytochrome b5] + 2 H2O.

Genes annotated directly (1):
- SC5D (sterol-C5-desaturase): enables, IDA PMID:10786622; EXP PMID:38297129; IEA; IBA

Identifier: GO:0050046
Synonyms: lathosterol oxidase activity
Parent terms: is a sterol desaturase activity
